Transcription factor: ZNF408 (zinc finger protein 408)
Species: Homo sapiens
Database: ChEA3 tissue library, all tissues
Content: genes co-expressed with the factor in samples of this tissue

Co-expressed genes (300):
CDCA4P4, ANKRD34A, RP11-627K11.3, IL33R, RP11-39E3.5, RP11-20I20.1, RP11-829H16.5, RP11-295P9.2, ECEL1P1, IL24, HMGB1P19, RLF, CLP1, TTLL13, CYSLTR2, RP11-402J7.2, APOLD1, LRRC31, RP11-65E22.2, SLC30A1, ALKBH6, UBE2L2, RP11-429A20.2, NSMAF, VMP1,
CHSY3, UBE2L4, INHBA, TPI1P2, ZKSCAN5, RILP, STX19, YDJC, CALHM6, RITA1, CCL26, ZFPL1, NFE2L3P1, NANOS1, TMEM39A, SH3GL1P2, HOXA6, H2BC3, DUSP5P1, SLC26A6, MRPL46, NAPRT, COPZ2, CATSPERH, HOXD8,
FICD, SAT1, SHPK, KEAP1, PGM5P4, AGGF1, MBOAT7, BLZF1, KATNAL2, MED23, H2AC19, PREB, EIF5, AC016753.1, KNOP1P2, GAPDHP62, PRMT2IP, AP1B1P1, P3H4, IDH3G, CHORDC1, ZNF707, RP11-109N23.5, AKAP8, TENT2,
BOP1, ERP27, RP11-432N13.2, KLRC4, SART1, RP11-271K11.5, DHX34, SCAND1, LMO7DN, THAP11, RBM42, ZBTB5, ADAMTS4, GPR137B, ZBTB9, TEDC1, CCDC186, ETS2, ACOT2, N4BP1, MRPL4, SFT2D3, PRICKLE2, ILKAP, GEM,
NCAPH2, DPP3, TRGV5, PHAF1, SF3B4, NRBF2, BAG1, SIVA1, NTHL1, ERICH6B, NT5C, HPCAL1, MLX, SETD1B, AVP, RIOX1, SNIP1, AKR1C5P, TMEM187, KANSL2, MRPL38, BTN2A1, PDCD2, RBM14, CDC50B,
LMAN2, GNRHR, ZNF581, ATG13, DEAF1, ZNF296, RWDD4, C4orf17, DDX6P2, ZNF90P1, FMO1, RPS3AP54, RBCK1, NPHP3-ACAD11, ZNF416, SMG9, TAMM41, MYLIP, BCKDK, SLC41A3, OXSM, PRADC1, BDH2P1, AOC2, CREM,
GALNT14, PUF60, COQ8B, BCL7B, DPF2, ATG12, ADPRM, ZNF112, TUBGCP3, DEXI, EIF4A3, RAB35, ARL6IP4, TMEM161A, IPO7P2, SRP54-AS1, TAFAZZIN, CRYBB2, LDHAL6A, FASTK, AKT1S1, RP11-708L7.9, UBXN1, ABHD17AP1, GRWD1,
FAM86C1P, FADD, RP11-266L9.4, IMPA2, C11orf68, JMJD6, OSER1, SSNA1, PRPF31, CCDC137, C1QBP, SLC25A6, SNAPC2, TOM1, HNRNPCP7, IFT54, SRSF10, ARFRP1, PHF11, ZFYVE19, AR, AK3P5, SMG8, CYREN, AP5Z1,
YRDCP1, PALM2AKAP2, RCC1L, FPGS, TRAV8-2, SCARF1, TRERF1, CAMK2G, PSPHP1, CBFA2T3, RP11-834C11.7, GDPD3, PLOD3, TDRKH, MTERF3, ZNF787, RP11-134E15.1, VPS18, RALY, ACY3, PKN2, NAPA, PPAN, EIF2B1, NT5C3B,
ARIH2, CXADRP1, GEMIN8P4, TWF2, RASL11A, SLC75A1, RP3-399J4.1, BET1L, SLU7, WDR46, PPP4C, CD59, COG1, CNPPD1, RTCB, WDR18, PIGH, TALDO1, ANKRD20A2P, ADRM1, TSPAN4, FOXA3, RABAC1, ZNF350, ZNF436,
RBM48, INKA1, RRP9, CFTR, NUBP2, ACAD9, STOML1, DDX28, AURKAIP1, SUGP1, HSPBP1, PEX10, MEPCE, LYL1, PLGRKT, MTHFD1L, MAGEA12, MRPL41, AMPD2, NR1H2, MRPL16, FLYWCH2, CD320, CCDC86, EIF3G,
TGIF2, RPL39P34, MPL, CCDC22, SNRPB, IRF2BP1, MRPL13, BMS1P13, ABITRAM, TOMM34, PPM1G, PNPLA5, USP21, ARSA, DDX56, EIF3I, NAXE, SELENOH, ATP6V1E2, TMEM11, NAT9, MORF4L2, ARFGAP2, PRAMEF20, PRORSD1P
